# beta-catenin-TCF complex (GO:1990907)

Organism: Homo sapiens
Source: miEAA, GO Annotations indirect mature

microRNAs (321):
hsa-let-7d-5p, hsa-let-7e-5p, hsa-miR-1-5p, hsa-miR-101-3p, hsa-miR-103a-3p, hsa-miR-106a-5p, hsa-miR-106b-5p, hsa-miR-10a-5p, hsa-miR-1193, hsa-miR-1226-3p, hsa-miR-122b-5p, hsa-miR-124-3p, hsa-miR-1249-5p, hsa-miR-126-3p, hsa-miR-1260b, hsa-miR-1292-3p, hsa-miR-1296-3p, hsa-miR-1298-5p, hsa-miR-1305, hsa-miR-130a-3p, hsa-miR-130b-3p, hsa-miR-1343-5p, hsa-miR-141-3p, hsa-miR-141-5p, hsa-miR-142-3p,
hsa-miR-148b-3p, hsa-miR-150-3p, hsa-miR-152-5p, hsa-miR-155-3p, hsa-miR-155-5p, hsa-miR-15a-5p, hsa-miR-15b-5p, hsa-miR-16-5p, hsa-miR-17-5p, hsa-miR-181a-5p, hsa-miR-182-3p, hsa-miR-183-3p, hsa-miR-185-5p, hsa-miR-186-5p, hsa-miR-18a-5p, hsa-miR-1909-3p, hsa-miR-191-5p, hsa-miR-1911-3p, hsa-miR-192-5p, hsa-miR-193a-3p, hsa-miR-193b-3p, hsa-miR-195-5p, hsa-miR-196b-5p, hsa-miR-1972, hsa-miR-198,
hsa-miR-19b-3p, hsa-miR-200a-3p, hsa-miR-200a-5p, hsa-miR-200b-3p, hsa-miR-200c-3p, hsa-miR-203a-3p, hsa-miR-204-5p, hsa-miR-205-5p, hsa-miR-20a-5p, hsa-miR-20b-5p, hsa-miR-211-5p, hsa-miR-2113, hsa-miR-2115-5p, hsa-miR-214-3p, hsa-miR-215-3p, hsa-miR-215-5p, hsa-miR-217-5p, hsa-miR-218-1-3p, hsa-miR-218-5p, hsa-miR-22-3p, hsa-miR-221-3p, hsa-miR-222-3p, hsa-miR-2467-5p, hsa-miR-2682-3p, hsa-miR-26a-1-3p,
hsa-miR-26b-5p, hsa-miR-296-3p, hsa-miR-301a-3p, hsa-miR-301b-3p, hsa-miR-30a-5p, hsa-miR-30b-5p, hsa-miR-30c-1-3p, hsa-miR-30c-2-3p, hsa-miR-30c-5p, hsa-miR-30d-5p, hsa-miR-3117-3p, hsa-miR-3121-3p, hsa-miR-3123, hsa-miR-3124-3p, hsa-miR-3129-3p, hsa-miR-3144-3p, hsa-miR-3144-5p, hsa-miR-3149, hsa-miR-3150a-3p, hsa-miR-3150b-3p, hsa-miR-3151-5p, hsa-miR-3155a, hsa-miR-3155b, hsa-miR-3162-3p, hsa-miR-3163,
hsa-miR-3169, hsa-miR-3175, hsa-miR-3177-3p, hsa-miR-3180, hsa-miR-3180-3p, hsa-miR-3187-3p, hsa-miR-3190-5p, hsa-miR-3191-3p, hsa-miR-3192-5p, hsa-miR-3196, hsa-miR-32-3p, hsa-miR-320a-3p, hsa-miR-320b, hsa-miR-324-5p, hsa-miR-331-3p, hsa-miR-335-5p, hsa-miR-34a-3p, hsa-miR-34a-5p, hsa-miR-34b-5p, hsa-miR-34c-3p, hsa-miR-3606-3p, hsa-miR-3613-3p, hsa-miR-3616-3p, hsa-miR-3619-5p, hsa-miR-3666,
hsa-miR-3685, hsa-miR-3688-5p, hsa-miR-370-3p, hsa-miR-371b-5p, hsa-miR-373-5p, hsa-miR-375-3p, hsa-miR-384, hsa-miR-3910, hsa-miR-3919, hsa-miR-3929, hsa-miR-3938, hsa-miR-3973, hsa-miR-3976, hsa-miR-421, hsa-miR-423-3p, hsa-miR-4255, hsa-miR-4259, hsa-miR-4266, hsa-miR-429, hsa-miR-4295, hsa-miR-4306, hsa-miR-4311, hsa-miR-4317, hsa-miR-432-3p, hsa-miR-4418,
hsa-miR-4425, hsa-miR-4434, hsa-miR-4435, hsa-miR-4436b-3p, hsa-miR-4456, hsa-miR-4474-3p, hsa-miR-4478, hsa-miR-4481, hsa-miR-449a, hsa-miR-4505, hsa-miR-450b-3p, hsa-miR-4510, hsa-miR-4516, hsa-miR-452-5p, hsa-miR-4529-5p, hsa-miR-4534, hsa-miR-454-3p, hsa-miR-4632-5p, hsa-miR-4644, hsa-miR-4649-5p, hsa-miR-4652-5p, hsa-miR-4668-5p, hsa-miR-4689, hsa-miR-4691-3p, hsa-miR-4691-5p,
hsa-miR-4694-3p, hsa-miR-4695-5p, hsa-miR-4698, hsa-miR-4707-5p, hsa-miR-4717-5p, hsa-miR-4745-5p, hsa-miR-4753-5p, hsa-miR-4755-5p, hsa-miR-4759, hsa-miR-4765, hsa-miR-4779, hsa-miR-4784, hsa-miR-4786-5p, hsa-miR-4793-3p, hsa-miR-4795-5p, hsa-miR-4802-5p, hsa-miR-484, hsa-miR-485-3p, hsa-miR-490-5p, hsa-miR-491-5p, hsa-miR-496, hsa-miR-5002-5p, hsa-miR-5006-3p, hsa-miR-5010-3p, hsa-miR-505-3p,
hsa-miR-506-5p, hsa-miR-5089-5p, hsa-miR-509-3-5p, hsa-miR-509-5p, hsa-miR-512-5p, hsa-miR-513a-3p, hsa-miR-513c-3p, hsa-miR-516a-3p, hsa-miR-516b-3p, hsa-miR-5187-5p, hsa-miR-5193, hsa-miR-519a-3p, hsa-miR-519b-3p, hsa-miR-519c-3p, hsa-miR-519d-3p, hsa-miR-520a-5p, hsa-miR-520g-3p, hsa-miR-520h, hsa-miR-525-5p, hsa-miR-526b-3p, hsa-miR-532-3p, hsa-miR-539-3p, hsa-miR-539-5p, hsa-miR-548an, hsa-miR-548b-3p,
hsa-miR-548c-3p, hsa-miR-548l, hsa-miR-5583-5p, hsa-miR-5586-3p, hsa-miR-5703, hsa-miR-5787, hsa-miR-582-5p, hsa-miR-583, hsa-miR-595, hsa-miR-597-3p, hsa-miR-605-5p, hsa-miR-607, hsa-miR-6077, hsa-miR-6127, hsa-miR-6129, hsa-miR-6130, hsa-miR-6133, hsa-miR-615-3p, hsa-miR-616-5p, hsa-miR-623, hsa-miR-624-3p, hsa-miR-642b-5p, hsa-miR-648, hsa-miR-6504-3p, hsa-miR-651-5p,
hsa-miR-6510-5p, hsa-miR-6513-5p, hsa-miR-6515-5p, hsa-miR-657, hsa-miR-659-3p, hsa-miR-663b, hsa-miR-670-3p, hsa-miR-6722-3p, hsa-miR-6728-5p, hsa-miR-6729-3p, hsa-miR-6729-5p, hsa-miR-6731-5p, hsa-miR-6735-5p, hsa-miR-6739-5p, hsa-miR-6749-3p, hsa-miR-6753-3p, hsa-miR-6758-5p, hsa-miR-6760-5p, hsa-miR-6762-5p, hsa-miR-6763-5p, hsa-miR-6768-3p, hsa-miR-6773-3p, hsa-miR-6781-3p, hsa-miR-6788-5p, hsa-miR-6792-3p,
hsa-miR-6797-5p, hsa-miR-6807-3p, hsa-miR-6810-5p, hsa-miR-6816-5p, hsa-miR-6825-5p, hsa-miR-6832-3p, hsa-miR-6838-3p, hsa-miR-6845-5p, hsa-miR-6856-5p, hsa-miR-6858-5p, hsa-miR-6868-3p, hsa-miR-6873-5p, hsa-miR-6879-5p, hsa-miR-6893-3p, hsa-miR-7-5p, hsa-miR-7107-3p, hsa-miR-7108-5p, hsa-miR-7159-5p, hsa-miR-7160-5p, hsa-miR-7162-5p, hsa-miR-744-5p, hsa-miR-761, hsa-miR-765, hsa-miR-766-3p, hsa-miR-767-5p,
hsa-miR-769-3p, hsa-miR-7843-5p, hsa-miR-7849-3p, hsa-miR-8062, hsa-miR-8063, hsa-miR-8082, hsa-miR-8083, hsa-miR-8085, hsa-miR-8485, hsa-miR-875-5p, hsa-miR-877-3p, hsa-miR-885-5p, hsa-miR-891a-3p, hsa-miR-891b, hsa-miR-892b, hsa-miR-92a-3p, hsa-miR-93-5p, hsa-miR-939-5p, hsa-miR-942-5p, hsa-miR-9500, hsa-miR-98-5p
